Organism: Homo sapiens
Source: Human Phenotype Ontology gene annotations

Genes with this phenotype in their diseases (8):
- ADAMTS15 (ADAM metallopeptidase with thrombospondin type 1 motif 15): arthrogryposis, distal, type 12 (OMIM:620545, 1/4)
- SLC26A2 (solute carrier family 26 member 2): Multiple epiphyseal dysplasia type 4 (ORPHA:93307, occasional)
- PMP22 (peripheral myelin protein 22): Charcot-Marie-Tooth disease type 1E (ORPHA:90658, frequent)
- GLA (galactosidase alpha): Fabry disease (ORPHA:324, frequent)
- GALC (galactosylceramidase): Late-infantile/juvenile Krabbe disease (ORPHA:206443, occasional); Adult Krabbe disease (ORPHA:206448, occasional)
- PRNP (prion protein (Kanno blood group)): Gerstmann-Straussler-Scheinker syndrome (ORPHA:356, frequent)
- LMX1B (LIM homeobox transcription factor 1 beta): Nail-patella syndrome (ORPHA:2614, occasional)
- HEXB (hexosaminidase subunit beta): Sandhoff disease, juvenile form (ORPHA:309162, occasional)

Further genes annotated to more specific terms (2):
- COMP (cartilage oligomeric matrix protein)
- SPTLC2 (serine palmitoyltransferase long chain base subunit 2)

Phenotype: Acroparesthesia
A type of paresthesia (tingling, pins-and-needles, burning or numbness or stiffness) that occurs in the hands and feet and particularly in the fingers and toes.
Identifier: HP:0031006
Parent terms: is a Paresthesia
Child terms with annotated genes: Hand paresthesia (3)
